Phenotype: Pigmentation anomalies of sun-exposed skin
Species: Homo sapiens
Database: Human Phenotype Ontology gene annotations
Identifier: HP:0007623
Synonyms: Abnormal pigmentation in sun-exposed skin
Parent terms: is a Abnormal skin pigmentation

Genes with this phenotype in their diseases (1):
- ERCC6 (ERCC excision repair 6, chromatin remodeling factor): UV-sensitive syndrome 1 (OMIM:600630, 1/1)
